Disease: fetal akinesia deformation sequence syndrome 2
Species: Rattus norvegicus
Database: Alliance of Genome Resources disease annotations
Description: A fetal akinesia deformation sequence that has material basis in homozygous or compound heterozygous mutation in the RAPSN gene on chromosome 11p11.2.
Identifier: DOID:0111378
Synonyms: FADS2; fetal akinesia deformation sequence 2
Parent terms: is a autosomal recessive disease; is a fetal akinesia deformation sequence syndrome
Evidence codes: IEA electronic annotation

Associated genes (1):
- Rapsn (receptor-associated protein of the synapse): implicated via orthology, IEA based on RAPSN (Hsa)
